# refametinib

Organism: Homo sapiens
Source: Probes & Drugs

Targets (7):
- ADCK1 (aarF domain containing kinase 1): biochemical pActivity 6.11
- CHEK1 (checkpoint kinase 1): biochemical pActivity 6.36
- MAP2K1 (mitogen-activated protein kinase kinase 1): allosteric modulator, inhibitor; biochemical pActivity 7.72; drug target
- MAP2K2 (mitogen-activated protein kinase kinase 2): allosteric modulator; biochemical pActivity 7.33
- MAPK10 (mitogen-activated protein kinase 10): biochemical pActivity 7.44
- PRKAG1 (protein kinase AMP-activated non-catalytic subunit gamma 1): biochemical pActivity 4.75
- PRKAG2 (protein kinase AMP-activated non-catalytic subunit gamma 2): biochemical pActivity 5.55
